Organism: Homo sapiens
Source: miEAA, GO Annotations indirect mature

microRNAs (44):
hsa-miR-145-5p, hsa-miR-155-3p, hsa-miR-3692-3p, hsa-miR-548z, hsa-miR-4781-3p, hsa-miR-548ah-3p, hsa-miR-3187-3p, hsa-miR-146b-5p, hsa-miR-6131, hsa-miR-548am-3p, hsa-miR-588, hsa-miR-3663-5p, hsa-miR-548ae-3p, hsa-miR-6843-3p, hsa-miR-548h-3p, hsa-miR-197-3p, hsa-miR-548s, hsa-miR-548d-3p, hsa-miR-4731-3p, hsa-miR-335-5p, hsa-miR-1264, hsa-miR-320a-3p, hsa-miR-155-5p, hsa-miR-22-3p, hsa-miR-4801,
hsa-miR-4719, hsa-miR-548bb-3p, hsa-miR-382-3p, hsa-miR-324-3p, hsa-miR-140-3p, hsa-miR-4755-3p, hsa-miR-6848-3p, hsa-miR-4716-5p, hsa-miR-548aj-3p, hsa-miR-143-3p, hsa-miR-548aq-3p, hsa-miR-548x-3p, hsa-miR-548ac, hsa-miR-4701-5p, hsa-miR-4435, hsa-miR-548j-3p, hsa-miR-146a-5p, hsa-miR-140-5p, hsa-miR-92a-3p

microRNA set: inner ear auditory receptor cell differentiation (GO:0042491)
